Organism: Homo sapiens
Source: Harmonizome dataset GO Biological Process Annotations 2023
Set type: biological process
Association: gene-biological process associations from curated gene annotations
Measurement: association by literature curation

Genes (14):
CAPZB CARMIL1 CARMIL2 CD44 CDC42 DMTN EPHA2 FER PDPN RAC1 TWF1 TWF2 VIL1 WAS

Gene set: regulation of lamellipodium organization
Any process that modulates the frequency, rate or extent of lamellipodium organization. (Gene Ontology, GO_1902743)
Link: http://amigo.geneontology.org/amigo/term/GO_1902743
